Signaling By FGFR2 In Disease R-HSA-5655253
Homo sapiens, Enrichr library Reactome 2022

Set type: genes taking part in a curated pathway
Resource: https://reactome.org/download-data

Genes (42):
- FGF1 (fibroblast growth factor 1)
- FGF10 (fibroblast growth factor 10)
- FGF13 (fibroblast growth factor 13)
- FGF16 (fibroblast growth factor 16)
- FGF17 (fibroblast growth factor 17)
- FGF18 (fibroblast growth factor 18)
- FGF20 (fibroblast growth factor 20)
- FGF22 (fibroblast growth factor 22)
- FGF23 (fibroblast growth factor 23)
- FGF3 (fibroblast growth factor 3)
- FGF4 (fibroblast growth factor 4)
- FGF5 (fibroblast growth factor 5)
- FGF6 (fibroblast growth factor 6)
- FGF7 (fibroblast growth factor 7)
- FGF8 (fibroblast growth factor 8)
- FGF9 (fibroblast growth factor 9)
- FGFR2 (fibroblast growth factor receptor 2)
- FRS2 (fibroblast growth factor receptor substrate 2)
- GRB2 (growth factor receptor bound protein 2)
- GTF2F1 (general transcription factor IIF subunit 1)
- GTF2F2 (general transcription factor IIF subunit 2)
- HRAS (HRas proto-oncogene, GTPase)
- NCBP1 (nuclear cap binding protein subunit 1)
- NCBP2 (nuclear cap binding protein subunit 2)
- NRAS (NRAS proto-oncogene, GTPase)
- PIGU (phosphatidylinositol glycan anchor biosynthesis class U)
- PIK3CA (phosphatidylinositol-4,5-bisphosphate 3-kinase catalytic subunit alpha)
- PIK3R1 (phosphoinositide-3-kinase regulatory subunit 1)
- PLCG1 (phospholipase C gamma 1)
- POLR2A (RNA polymerase II subunit A)
- POLR2B (RNA polymerase II subunit B)
- POLR2C (RNA polymerase II subunit C)
- POLR2D (RNA polymerase II subunit D)
- POLR2E (RNA polymerase II, I and III subunit E)
- POLR2F (RNA polymerase II, I and III subunit F)
- POLR2G (RNA polymerase II subunit G)
- POLR2H (RNA polymerase II, I and III subunit H)
- POLR2I (RNA polymerase II subunit I)
- POLR2J (RNA polymerase II subunit J)
- POLR2K (RNA polymerase II, I and III subunit K)
- POLR2L (RNA polymerase II, I and III subunit L)
- SOS1 (SOS Ras/Rac guanine nucleotide exchange factor 1)
